# monoatomic cation transmembrane transport

Organism: Rattus norvegicus
Source: Gene Ontology annotations
Aspect: biological process
Further genes annotated only to more specific terms: 594
Evidence codes: IBA biological aspect of ancestor; IDA direct assay; IEA electronic annotation; IMP mutant phenotype; ISO sequence orthology; ISS sequence or structural similarity; NAS non-traceable author statement

The process in which a monoatomic cation is transported across a membrane. Monatomic cations (also called simple cations) are positively charged ions consisting of exactly one atom.

Genes annotated directly (15):
- Abcc9 (ATP binding cassette subfamily C member 9): involved in, IMP (has input rubidium(1+)) PMID:26621776
- Grin2b (glutamate ionotropic receptor NMDA type subunit 2B): involved in, NAS PMID:19793963; ISS; ISO
- Grin2d (glutamate ionotropic receptor NMDA type subunit 2D): involved in, IDA PMID:22246434; IEA; ISO
- Grin3b (glutamate ionotropic receptor NMDA type subunit 3B): involved in, IDA PMID:11823786
- Grin3a (glutamate ionotropic receptor NMDA type subunit 3A): involved in, IDA PMID:11823786
- Grin1 (glutamate ionotropic receptor NMDA type subunit 1): involved in, IDA PMID:11823786; NAS PMID:18184566; NAS PMID:19793963; IDA PMID:22246434; 2 more
- Grin2c (glutamate ionotropic receptor NMDA type subunit 2C): involved in, NAS PMID:18184566; ISO
- P2rx1 (purinergic receptor P2X 1): involved in, IDA PMID:7523951; IEA
- Trpm1 (transient receptor potential cation channel, subfamily M, member 1): involved in, ISS; IBA; IEA; ISO
- Grin2a (glutamate ionotropic receptor NMDA type subunit 2A): involved in, IDA PMID:22246434; ISS; ISO
- Pkd1l3 (polycystin 1 like 3, transient receptor potential channel interacting): involved in, ISO
- P2rx5 (purinergic receptor P2X 5): involved in, IDA PMID:12237343; IEA
- Trpm4 (transient receptor potential cation channel, subfamily M, member 4): involved in, IBA; IEA
- Slc47a1 (solute carrier family 47 member 1): involved in, IDA PMID:16928787; IDA PMID:17047166; ISO
- Mcoln1 (mucolipin TRP cation channel 1): involved in, ISO

Genes annotated directly: involved in, IEA (53):
Abcc8, Ano1, Ano10, Aqp1, Atp13a2, Atp13a3, Atp13a4, Atp13a5, Best2, Calhm1, Calhm2, Calhm3, Calhm4, Calhm5, Calhm6, Catsper1, Catsper2, Catsper4, Gria2, Grina, Mcoln2, Mcoln3, P2rx2, P2rx3, P2rx4,
P2rx6, P2rx7, Pex5l, Piezo1, Piezo2, Slc30a9, Slc32a1, Slc36a4, Slc38a1, Slc38a10, Slc38a11, Slc38a2, Slc38a3, Slc38a4, Slc38a5, Slc38a6, Slc38a7, Slc38a8, Slc38a9, Tmem109, Tmem150c, Tmem43, Tmem63a, Tmem63b, Tmem63c,
Tomm40, Trpm5, Trpm8

Genes annotated directly: involved in, IEA; ISO (4):
Romo1 Pkd2l1 Atp1a2 Slc29a4

Genes annotated directly: involved in, IBA (8):
Cnga1, Trpm7, Cngb1, Cnga4, Cnga3, Trpm6, Cnga2, Cngb3

Complexes and other annotated entities (6):
- NMDA receptor complex, GluN1-GluN2D: involved in, IDA PMID:22246434
- NMDA receptor complex, GluN1-GluN2A: involved in, IDA PMID:22246434
- NMDA receptor complex, GluN1-GluN2C: involved in, NAS PMID:18184566
- NMDA receptor complex, GluN1-GluN2A-GluN2B: involved in, ISS
- NMDA receptor complex, GluN1-GluN2B: involved in, NAS PMID:19793963
- Inward rectifying potassium channel complex, Kir6.2-SUR2A: involved in, IMP (has input rubidium(1+)) PMID:26621776

Identifier: GO:0098655
Parent terms: is a monoatomic cation transport; is a monoatomic ion transmembrane transport
Child terms with annotated genes: cobalt ion transport (5); mercury ion transport (2); iron ion transmembrane transport (20); copper ion transmembrane transport (10); nickel cation transmembrane transport (1); sodium ion transmembrane transport (163); cadmium ion transmembrane transport (6); calcium ion transmembrane transport (204); manganese ion transmembrane transport (10); zinc ion transmembrane transport (35); potassium ion transmembrane transport (166); proton transmembrane transport (146); silver ion transmembrane transport (1); magnesium ion transmembrane transport (19)
